# Epithelial cell, Peripheral blood, Undefined

Organism: Homo sapiens
Source: CellMarker 2.0
Tissue: Peripheral blood
Condition: Undefined

Marker genes (2):
- EPCAM (epithelial cell adhesion molecule): experiment (PMID 33174555)
- PanCK: experiment (PMID 33174555)

Cell Ontology: CL:0000066
Papers: Isolation of DNA aptamers targeting N-cadherin and high-efficiency capture of circulating tumor cells by using dual aptamers. Nanoscale 2020 (PMID 33174555)
